Relations of Homo sapiens HAND1 in curated interaction databases, through Pathway Commons

HAND1 interacts with ACHE (HPRD) [PMID 10837146]; ASXL1 (BioGRID) [PMID 32683582]; DMWD (IntAct) [PMID 32814053]; DNMT3L (BioGRID) [PMID 24952347]; FHL2 (HPRD) [PMID 15509787]; HAND2 (HPRD) [PMID 11812799]; HEY2 (BioGRID/HPRD) [PMID 10924525]; HEYL (BioGRID/HPRD) [PMID 10924525]; KRTAP10-6 (IntAct/BioGRID) [PMID 32296183]; MEF2A (BioGRID) [PMID 16043483]; MYCN (BioGRID) [PMID 35013218]; MYOD1 (HPRD) [PMID 10924525]; PPP2R5D (BioGRID/HPRD) [PMID 14636580]; PRKACA (BioGRID/HPRD) [PMID 14636580]; PRKCA (BioGRID/HPRD) [PMID 14636580]; SPRED1 (IntAct) [PMID 32814053]; SRA1 (BioGRID) [PMID 20398657]; TCF12 (IntAct/BioGRID/HPRD) [PMID 11802795, 32296183]; TCF3 (IntAct/BioGRID/HPRD) [PMID 11802795, 16043483, 32296183]; TCF4 (IntAct/BioGRID) [PMID 25609649]; TSC1 (IntAct) [PMID 32814053].